# Heart disease

Organism: Homo sapiens
Source: Enrichr library Jensen DISEASES
Set type: genes associated with a disease
Resource: http://diseases.jensenlab.org/

Genes (94):
- ACVR1 (activin A receptor type 1)
- ACYP2 (acylphosphatase 2)
- AP1G2 (adaptor related protein complex 1 subunit gamma 2)
- ARL5B (ARF like GTPase 5B)
- ATF1 (activating transcription factor 1)
- BAZ2B (bromodomain adjacent to zinc finger domain 2B)
- BRINP3 (BMP/retinoic acid inducible neural specific 3)
- C1orf185 (chromosome 1 open reading frame 185)
- CA8 (carbonic anhydrase 8 (inactive))
- CASQ2 (calsequestrin 2)
- CD34 (CD34 molecule)
- CD36 (CD36 molecule (CD36 blood group))
- CDH4 (cadherin 4)
- CFAP144 (cilia and flagella associated protein 144)
- CFAP44 (cilia and flagella associated protein 44)
- CHL1 (cell adhesion molecule L1 like)
- CHRNB4 (cholinergic receptor nicotinic beta 4 subunit)
- CLSTN2 (calsyntenin 2)
- COL17A1 (collagen type XVII alpha 1 chain)
- CRIM1 (cysteine rich transmembrane BMP regulator 1)
- DCN (decorin)
- DEGS2 (delta 4-desaturase, sphingolipid 2)
- E7EXB8
- ESR1 (estrogen receptor 1)
- ESRRG (estrogen related receptor gamma)
- FADS1 (fatty acid desaturase 1)
- FGF1 (fibroblast growth factor 1)
- FMO1 (flavin containing dimethylaniline monoxygenase 1)
- GALC (galactosylceramidase)
- GALNT13 (polypeptide N-acetylgalactosaminyltransferase 13)
- GJA1 (gap junction protein alpha 1)
- GOSR2 (golgi SNAP receptor complex member 2)
- GRIA1 (glutamate ionotropic receptor AMPA type subunit 1)
- HACE1 (HECT domain and ankyrin repeat containing E3 ubiquitin protein ligase 1)
- HAND1 (heart and neural crest derivatives expressed 1)
- HEATR5B (HEAT repeat containing 5B)
- HSF2 (heat shock transcription factor 2)
- ISL1 (ISL LIM homeobox 1)
- KCNB2 (potassium voltage-gated channel subfamily B member 2)
- KCND3 (potassium voltage-gated channel subfamily D member 3)
- KCTD1 (potassium channel tetramerization domain containing 1)
- KLF12 (KLF transcription factor 12)
- LAMA1 (laminin subunit alpha 1)
- LRIG1 (leucine rich repeats and immunoglobulin like domains 1)
- LRIT3 (leucine rich repeat, Ig-like and transmembrane domains 3)
- MAML2 (mastermind like transcriptional coactivator 2)
- MARCHF10 (membrane associated ring-CH-type finger 10)
- MCTP2 (multiple C2 and transmembrane domain containing 2)
- NGDN (neuroguidin)
- NPAS3 (neuronal PAS domain protein 3)
- OCM2 (oncomodulin 2)
- PARP4 (poly(ADP-ribose) polymerase family member 4)
- PCDH15 (protocadherin related 15)
- PDE4B (phosphodiesterase 4B)
- PDZD8 (PDZ domain containing 8)
- PHF11 (PHD finger protein 11)
- PKIA (cAMP-dependent protein kinase inhibitor alpha)
- PLCE1 (phospholipase C epsilon 1)
- PLEKHG7 (pleckstrin homology and RhoGEF domain containing G7)
- PLXNA2 (plexin A2)
- PRKAG2 (protein kinase AMP-activated non-catalytic subunit gamma 2)
- PRKCA (protein kinase C alpha)
- RAF1 (Raf-1 proto-oncogene, serine/threonine kinase)
- RAI14 (retinoic acid induced 14)
- RAP1GAP2 (RAP1 GTPase activating protein 2)
- ROCK2 (Rho associated coiled-coil containing protein kinase 2)
- RPL3 (ribosomal protein L3)
- RSPH6A (radial spoke head 6 homolog A)
- RYR2 (ryanodine receptor 2)
- SETBP1 (SET binding protein 1)
- SIN3A (SIN3 transcription regulator family member A)
- SIPA1L1 (signal induced proliferation associated 1 like 1)
- SLC12A9 (solute carrier family 12 member 9)
- SLC16A7 (solute carrier family 16 member 7)
- SLC25A26 (solute carrier family 25 member 26)
- SLIT2 (slit guidance ligand 2)
- SNAI2 (snail family transcriptional repressor 2)
- SPACA1 (sperm acrosome associated 1)
- STN1 (STN1 subunit of CST complex)
- SVIP (small VCP interacting protein)
- TANC1 (tetratricopeptide repeat, ankyrin repeat and coiled-coil containing 1)
- TBX20 (T-box transcription factor 20)
- TKT (transketolase)
- TMEFF2 (transmembrane protein with EGF like and two follistatin like domains 2)
- TRIB2 (tribbles pseudokinase 2)
- TRIM40 (tripartite motif containing 40)
- UFSP1 (UFM1 specific peptidase 1)
- VTI1A (vesicle transport through interaction with t-SNAREs 1A)
- WRN (WRN RecQ like helicase)
- XKR9 (XK related 9)
- YTHDC2 (YTH N6-methyladenosine RNA binding protein C2)
- ZC3H12C (zinc finger CCCH-type containing 12C)
- ZFPM2 (zinc finger protein, FOG family member 2)
- ZNF385B (zinc finger protein 385B)
